nucleotide-excision repair factor 2 complex
Candida albicans SC5314, Gene Ontology annotations

One of several protein complexes involved in nucleotide-excision repair; possesses damaged DNA binding activity. In S. cerevisiae, it is composed of Rad4p and Rad23p.

Identifier: GO:0000111
Synonyms: NEF2 complex
Parent terms: is a nucleotide-excision repair complex
Aspect: cellular component
Evidence codes: IBA biological aspect of ancestor

Genes annotated directly (2):
- CAALFM_C403680CA (uncharacterized protein): part of, IBA
- RAD4: part of, IBA
